# MZ in primary auditory cortex

Organism: Homo sapiens
Source: Harmonizome dataset Allen Brain Atlas Prenatal Human Brain Tissue Gene Expression Profiles
Set type: tissue
Association: gene-tissue associations by differential expression of gene across tissues
Measurement: gene expression by microarray

High expression (759):
SF3B4, ZNF124, LOC100272216, ZNF678, C16orf78, CBFA2T3, ZNF800, TGS1, HDGFL3, EHF, WDR44, SAMD1, RNPC3, NOA1, NSA2, ZNF681, TRIR, ZNF85, ZNF730, PEX6, ZNF737, ZNF492, IPO5, ZNF43, CSDE1,
OR1G1, TBX6, ZNF728, LOC730110, ZNF726, C1QTNF4, ZNF595, TTC3, WNK2, SPDYE2, NCOA3, ZFTA, ZNF117, ZNF91, ZNF141, B4GALNT4, ZNF626, LRP3, ZNF761, MAGEB4, TIMM9, ZNF208, IGBP1, LOC100289026, CCDC85C,
ZNF429, LYG2, CSAG1, CIDEB, REDIC1, ZNF493, ZNF676, MEX3D, TRIM28, GRIP1, CEP290, C3orf49, LOC414300, IRF8, STRBP, DAAM2, ZNF92, TPGS1, PER2, PTGFR, PGLYRP4, ZNF736, DCAKD, GRK4, HDX,
LOC100132658, CDKL3, ZNF644, LOC100131479, C5AR1, ZNF56P, AOC1, TCEANC2, LRCH2, SRPK1, LRRC7, GP1BB, MUC16, MCM3AP, ZNF733P, SPATA31J1, PSMA3-AS1, LOC441528, UGT2B11, TGM6, RHBDL1, TTLL7, FCER1A, SRSF10, ZNF479,
ANKRD23, ZNF714, ADGRL4, MICALL1, PDE8A, SETP10, NAA16, HCG18, LEMD3, DNAJC3, RSBN1L, PPP1R3F, ANKRD36C, EBF4, ZNF880, ARHGAP18, ANKRD36BP2, ZNF738, FAM162B, LAMB2P1, UQCRHP2, CYP27B1, ZNF223, LOC200726, RPL36AL,
MCF2L, ZNF675, SHANK1, ABCA12, FAU, ANKRD36B, ZBTB26, ASB11, CSPP1, AIM2, IPO4, MGAT5, RB1CC1, REXO1, RGS5, PPP1R12C, FARP1, FABP7, SPG11, RBBP4P1, SLC4A7, TIPARP, ITSN2, MLLT6, CAPN10,
DYM, CCSER2, SET, PLA2G4E, LGALS13, OR51E1, PTCHD4, FRK, NKAPD1, ERBB4, SFXN5, LOC100130264, KLF1, CSAG4, HTR3C, FCSK, URB1, CSNK1G3, FCAMR, FBRSL1, WTIP, BSN, SNORD81, ZNF66, CAMSAP1,
TP73, USP3, BLOC1S6, ZNF512B, NLRP4, PALS2, TGM5, MTURN, ZNF254, LZIC, H4C16, ADRA2C, ARHGAP15, PCDHGC3, FCAR, RRN3P2, GZMB, INE1, ZNF655, AKT3, RERGL, KCNQ4, CIROZ, KCNJ3, VSIG2,
BACH1, RCOR1, MTIF3, ANKRD20A12P, MNX1-AS1, RGS12, LOC389607, RAC3, GPAM, ZNF826P, C20orf202, CDK13, DCX, PCDH18, SYNJ2BP, SPACA3, MAZ, RESF1, OR2AK2, PCK1, ERO1B, LMOD1, OPN5, HDGF, SPACA5,
DENND4A, LINC02897, PHF2, OR2T6, LOC389765, ZNF138, SHPRH, ZNF781, DVL1, CLEC4D, SKIC3, EMCN, HTR1F, UBE2Q2P1, CMAHP, ZNF812P, ITGA5, UBE3A, CAPN15, GARIN1B, SSBP4, ZDHHC2, CEP57, DNMT3L, SEPTIN7P2,
XIST, ERMN, FAM215A, MELTF, ZBTB7A, CGB5, SYT14, FOXR2, IL32, LOC645752, TAF2, DEFB136, SLC38A11, ZNF813, VPS36, PKN2, KIF21B, EIF3M, CD79A, SULT1E1, SEMA6B, PLEKHH1, FAM223A, LEF1-AS1, EIF3LP3,
BTF3P11, TAF10, F2RL3, SERPINA4, EEF2, SCLT1, HBE1, FGF9, CCDC91, ARRDC4, LOC441666, ZNF708, MEAF6, SERPINE1, ZFAND1, RPL23AP53, ZNF99, AKAP4, GOSR1, PTEN, MTHFD2L, CA5A, EIF3H, CASP12, MTF2,
KCNA3, FLT1, FSCN3, CWC15, CAMP, OR2T34, CCDC57, HIGD1B, ZBTB16, RUFY2, GPR3, RAX, RPL21P44, WDR36, ZNF468, RNF111, KRTAP9-3, MAP3K10, NTNG2, RPL21, CIRBP-AS1, RAB43, METTL18, RABL6, N4BP2L2,
MAGEA9, OR8U3, WASL, THBD, LPAR1, CACNA1H, PTPRR, FOXF2, BCORP1, SYCP2L, P2RY14, SLC25A25, TSLIG2, SPATA31E1, ALX1, LRRC24, SLC67A1-AS, GAS5, ZNF157, PFDN5, CYTOR, DLX6, SLC25A40, SLCO6A1, CCL13,
YPEL1, SERPINF2, AP5M1, RPL31, ZNF962P, GFM1, RPS8, RAB29, PLS3, VASH1, ARL14EP, DIO2, STAT5B, EEF1G, SNHG12, CACNB4, MS4A13, ZNF136, OR5M3, RXRA, NPIPB4, ACY3, TRAK2, DUSP8, PPA1,
FFAR2, RELN, SCRIB, NEK1, CCDC88A, NPIPB8, TRPC6, FOXN2, NPHS2, NBPF8, OBI1, SUCO, TMEM119, S100Z, GNGT2, MRPL45, TBC1D16, CCDC196, TMEM120B, SMG1P1, SLC16A4, HNRNPU, ZNF354B, NETO2, MED13L,
MIR4435-2HG, EDNRA, ZNF680, HJV, SUGT1, LIPH, ANKRD36BP1, KCNJ1, MTND4P12, SLC35E2B, OR10H3, TMEM86B, HLTF, ZEB1, NECAB3, ADAMTS17, OR2T12, VSIR, PTPRB, SLC25A31, OR4C16, FERMT2, NBPF11, LOC731157, H1-7,
ZNF431, HHATL, LRIF1, ARL14, SPATA31C1, IZUMO1R, NOS2, RC3H1, CCDC163, APPL1, C8orf74, TAF1D, KCNJ2, DLX1, CAMSAP2, LINC02693, OR2K2, ASB9, LOC440311, ERGIC3, KRTAP10-10, HDAC5, LINC00954, NINL, CARMN,
GTPBP8, ANKRD31, HOXD11, MEPE, SH2B2, MUS81, PPP2R5E, NPIPA3, BDP1, GNA11, AK9, CNOT6, RPS14, GOLGA6L5P, GGTLC1, PPP1R12A, USP34, PACS2, CCL8, ZNF600, OSBPL8, NR3C2, EIF3J, NBPF10, KCNK9,
PDCD7, DND1, LOC90834, ADAM22, PRDM2, MCUR1, NBPF3, GYPA, ZSCAN4, FPR1, ZXDC, CRCT1, CCL16, KRT79, PRR21, NPIPB5, SCGB1D1, SERPIND1, UACA, OR9Q2, POLR1D, NACA, HERC2P2, GH1, EMP1,
CALML6, OR9G9, GOLGA6L9, OR5C1, LOC391322, SH2D1A, C1orf54, EIF4B, C1orf21, WBP2NL, SBF1, LY6K, ARB2A, TAS2R7, ZNF853, PHACTR3, ABCB1, KRT80, ITM2A, TMEM179, GUCY2D, NBEAL1, PTRHD1, KMT2C, LOC100129455,
UNQ6494, ENO4, RAMP2, ESRRB, ARSF, GIMAP7, ELF2, CAPN8, GHDC, CCDC112, ATP8B1, FLJ25758, CUX2, NOPCHAP1, WRN, LOC392264, AP1S2, MAX, DLX3, LOC390282, NPDC1, MTMR7, RPL28, CD93, KMO,
ZNF236, GUCA2B, ZNF430, DCAF12L2, NOP14-AS1, RMP64, STK35, TBATA, SCGB1D2, RALB, BRSK1, UBE2J1, SYNE1, LOC344593, GPRC5A, SLC25A6, IGF1, DNAJC30, KCNV2, CCDC9B, MBNL1, GAFA3, CDV3, SHANK3, PAPOLA,
CD1E, LINC00342, PIAS2, LOC100287430, LOC647030, FAM168B, BCL2L2, BAG6, NOP53, TXNL1, WWP1, NACAD, STXBP2, RAI14, WIZ, PAH, GNAZ, RPS6KA2, MICALL2, ZFC3H1, EIF3L, SERPINA3, HTR3B, FRAT1, SMCHD1,
MMRN2, LUC7L3, ARHGEF35, MTA1, ZEB2, UFC1, BOK, RPS5, TBX5, TBX3, AGXT2, OR5L2, PDE3A, RCOR2, RACK1, CUX1, DPH5, CXCL14, GIGYF1, NOP58, LOC100130700, SNAI3-AS1, CYP3A4, RPS19, LYRM4,
EIF3E, NDUFAF2, LRRIQ4, CYP3A43, ZSCAN16, CCDC59, OR10G8, HLA-F-AS1, GBP4, RWDD1, GNAT1, LYPLA1, KRABD2, H2BC18, RNF216P1, USF3, ZCRB1, DGKD, PPP1R9B, VCF2, UHMK1, TPBG, CFHR3, MS4A6E, ANXA2R,
WFIKKN1, TAS2R5, TRIM38, BCL6, DYTN, MYO7B, PML, RPL5, RASD2, ARHGEF38, PANX2, GOLPH3, SFTPB, ST6GALNAC1, SLC16A7, OR5AC2, GOLGA8J, MAMDC4, LOC100133299, ETS1, LINC01599, PRKCSH, ARHGAP29, HNRNPA1L2, NAA11,
PIDD1, GRIP2, SMAD7, MAP2, PADI4, GCM1, EEF1A2, CNR1, GAB4, SP8, MARCHF7, CROCCP3, IRAK2, APOBEC3H, PPP1R16A, BMP3, FITM1, CCP110, CNGB1, ANKRD50, CTLA4, ST20, NPAS1, ACACA, CT47A3,
SPTY2D1, RBFOX2, DDT, CHD3, NAA35, GEMIN5, PKP3, HIC1, BRWD1, RIPOR2, MSRA, VSTM2A, COX6A1, FASTKD5, EIF3F, ZNF12, BBLN, ZFAS1, RNF168, LOC650157, SLC25A42, NEMF, ST8SIA4, FLI1, TENT4A,
TAF8, TMEM272, LINC01120, CDK18, TGFBR2, CD3D, ADPRM, RPL22, ARL4C, SLC7A1, SERPINE3, PAXBP1, SUGT1P1, TBC1D4, C18ORF21, FGF13, MYO5A, VNN1, COX20, TMEM204, IBTK, PGR, TMEM92, NPIPA5, SH2D4B,
MAF, EPN2, PCNX4, PHF6, VASH2, PARP11, BIRC6, TTN, CASP8AP2

Low expression (698):
MRPS9, SLC39A11, DDIT3, NDUFC2, RETSAT, LIG3, MRPL17, ZNF773, PGAM4, UQCC3, PTGR1, NR1D1, CRELD2, TPI1, ZNF165, APP, TMEM116, NUDT17, OGFOD3, SLC37A4, ERGIC1, SLC61A1, ZNF648, PGAM1P5, GP9,
TK2, PARS2, MAN2B2, PRLH, GYS1, NMNAT1, SRPRA, PDHB, MPZL1, PIGT, SMYD3, NHLRC1, C11orf68, OSGIN2, MFAP1, PGAM1, OR2Y1, SEMA4D, ZNF593, CDS2, ZGPAT, MYF6, COG8, C19orf44, OR14I1,
ACOX3, BCKDHB, EIF3B, TP53BP1, PNPO, AVL9, MALSU1, BMAL1, MYADM, AAMP, RFT1, LRPAP1, IFT172, METTL1, IFT38, PLEKHA8, NCSTN, RRP36, BNIPL, LPIN3, SNUPN, ZDHHC7, TPI1P2, SPRING1, MYC,
GATD3, TMEM41A, RASSF7, SYAP1, CHKA, LZTFL1, RCC1L, BCKDK, ZNF876P, RNF115, SRRD, CIART, ASH2L, RNF25, FMO4, FAH, TJAP1, ASTN2, AGFG2, TTC8, PDIA3P1, OR2Z1, DNPEP, SLC7A4, GPAT4,
TRIM68, FAM117A, MAGED1, SUOX, ZNF653, SLC43A1, MPDU1, LOC339803, VPS25, DAD1, S100A2, ATG2A, ENTPD7, CD81, NDUFB2-AS1, DNPH1, TMEM186, ACAA1, DNAJC25, TM2D1, NFE2L1, NDST2, TCTN3, AARS1, ZDHHC4,
TACO1, LHPP, ARMC9, CERS1, KRT35, TRAPPC9, BPNT1, TRIP11, GAL3ST1, CCDC47, FZD9, PTPRF, TUBA4B, C6orf89, MIR1915HG, CGB2, PYCR1, HDAC3, LOC148413, LRRC57, FAM182B, SLC43A2, ANKEF1, MAP1LC3BP1, CAMKMT,
TMEM234, ARHGAP5-AS1, SSR4P1, MYDGF, TMEM53, SRA1, CTSLP6, MAT1A, ARL8A, SIL1, STRIP1, KIF18B, ARHGEF16, CIMIP2A, UBL5, COPS7A, NOCT, SIK3, FLOT2, LRCOL1, CKAP5, MRPS17, ATRIP, DPH7, STAM,
MAPK1, ATP13A1, SDR16C5, SERPINB2, DHX58, CALR, ABCF3, NUP214, EXOC6B, SLC25A28, SMARCD2, GALK1, PACSIN2, CTSL3P, IKBKG, RTP1, C1GALT1, ACAD9, MRNIP, MRPL46, CTC1, SURF6, DCAF17, SURF4, RPN1,
RRP12, NAA38, SENP5, PCBP3, KIAA1671, PUF60, LIAT1, PADI2, GOLM1, TUBB4B, C2orf42, RNF26, CATSPER2P1, TXNDC11, RSAD2, PSAP, NRBP1, SCRN2, C1QL4, SCRN1, NEU3, FAM181A, ZHX3, CCDC51, GCA,
DCP1B, PIK3CB, CYGB, SLC22A16, HDDC3, PTCD2, COMT, CNPY3, SPPL3, ARHGEF10L, MED29, ERCC2, GET4, B3GNT1, SLC2A3, TMEM248, SUGT1P4-STRA6LP-CCDC180, RHO, SDF2, CDK10, WDR41, FKBP2, PPP2CA, CCL19, TEX44,
ALAS1, ADPRS, BLTP2, ZNF227, MTMR14, KPNA1, CFAP263, ALG1, APMAP, RPEL1, FBXO7, RHPN1-AS1, DYNLL1, TRPM5, MRPL28, HOXC4, TCEA2, TMEM179B, SORCS2, KIAA2013, MBOAT7, ZNF18, TMEM205, POR, B9D2,
EID3, TSPAN3, GLB1L, TPRA1, ILK, SGSH, MEST, ECHS1, AGBL4, XPO6, SLC3A2, C22orf23, ATP8A1, HSPA1A, CTSB, NIT1, SMIM7, DNAJC11, ODF4, ZBTB11-AS1, WDR5, GGCX, PIAS3, ARMH1, PRICKLE1,
ISCA2, NUBP1, FTO, BCAR1, EDARADD, SLC35H1, TRPM2, CLPTM1L, FAM3B, ESPNL, MAOB, ACE2, ITM2C, PICK1, PTGER4P2-CDK2AP2P2, ADAM23, LRRC3B, AAR2, MANF, SEZ6L, CTSL, TMEM147, COPS7B, DCBLD1, GPR32,
HCG22, MYBL2, FDX2, MORN1, LTB, GMPPA, TMEM9B, MANBAL, PSENEN, FLT3, DNAAF19, BLK, ALDH4A1, FUT5, IFNA16, PEX14, LRRC23, LOC400099, PDIA3, ATP1A3, SLC44A2, MRPS12, GANAB, PRKN, ECHDC2,
COA3, CDHR2, EIF2AK1, CETN1, ANO10, MRTFA, LOC100287704, NTPCR, SRP68, GPR142, B4GALT4, WDR6, LOC642661, PRSS42P, TKFC, DAG1, GLT8D1, DAPK3, RBBP7, GRINA, LAMTOR2, PEX11B, RTL8A, SOD1, DDB2,
RRAGC, TUBB7P, DHDDS, TRAF2, CD99L2, MRPL55, CEBPE, SCCPDH, MFSD6L, PAFAH1B1, RAB36, CLEC18B, NELFA, VAMP1, CBY1, LMF2, TMEM161A, EXOC7, C14orf119, TESK2, SLC5A10, GLB1, PRDX3, CHPF2, PORCN,
MED18, ADAT1, WBP11P1, SOWAHD, KRT8, UQCC1, ZSCAN22, HDLBP, IL4I1, ALG3, P4HB, NDUFAF1, OSBPL2, NOMO1, TUSC1, ABHD11, ADAD2, NUAK2, PEAR1, FAHD1, C3orf62, OR8G2P, NICN1, REEP4, RNF183,
SIGLEC17P, OR2M1P, ADGRE5, BTBD1, MOB3A, SNN, NRROS, GRWD1, ZFYVE21, HARBI1, C8orf33, LOC150776, BSG, NAT14, IFITM10, WDR73, SFMBT1, CRHR2, SUMF2, CLCN2, PXMP4, DDX41, SEC14L4, CEP85, EMC1,
NMRK2, OR7G3, ZBTB25, SAE1, POU2AF3, EFTUD2, PITPNM2, CCDC71, HGSNAT, TMCO4, SMPD1, CA12, ZNF875, PEX11G, CAPRIN2, COQ6, NR1H2, WFS1, OR2J2, GANC, PPIP5K1, GPR35, CABP5, IGF2R, PLB1,
DNAJC10, RELB, RHBDD2, SPMIP4, ENO1, ZNF324B, GPN2, SYT12, DKFZP434A062, CLK3, ISOC2, BOC, DDX28, CLMN, ADIPOR1, FAM162A, POLA2, SLC22A17, ELMOD2, HSPA9, TIMM22, C1RL, BCAS3, CAMKK1, SNAP29,
PIP4K2C, IGSF5, TOLLIP, NTSR2, DRC1, CFAP157, ATG4B, SOX7, RPA1, RER1, LOC729739, COQ10A, TMEM259, PPP3R1, GTF2IRD1, RPP38-DT, SQSTM1, MUC3B, CCND3, LRFN1, PIGH, PIGQ, PPIAL4G, FAM91A1, TELO2,
PSTPIP1, PGAM1P8, POMGNT1, OR4D11, ZNF205-AS1, LMAN2, TEDAR, MED12L, C11orf24, CHST2, HTR1D, FAM171A2, CCM2, NOP16, KEAP1, BCAS4, CCNYL1, COX6B2, REG1B, SFXN1, GPKOW, LNP1, BTBD19, KIRREL1, ACOT4,
ZNF778, ANKRD13C-DT, LYPLA2P1, HLA-DOA, CYBC1, NDUFA8, ZNF239, CCDC80, PRORP, THAP3, CDIPT, PRADC1, PEBP1, NLRC5, TRAIP, LMBR1, SOWAHB, VCP, GNPTG, NUP50, TNFAIP1, LOC100289361, SIRAL2, NFS1, QTGAL,
PPARD, LOC100132249, C22orf42, TIMP2, USP32P1, ILDR2, FLCN, RTL8C, RAVER1, TMEM184C, COPG1, PEX10, KHDC1, OR6M1, PYCR2, TTI2, RTCB, TMED9, CORO6, CLCN7, PSMB1, PLOD3, TBC1D25, UFSP1, NELFE,
PTGES2-DT, UBTD1, ALKBH6, STIMATE, PEX7, ACOT11, RPUSD1, YBX2, ROBO3, IFNGR2, RFC2, ATP6V1B2, STX11, SIRT3, DGAT2, WDR5B, COL16A1, CLEC4G, ZNF717, TCP10L3, NPHP1, ZNF784, IFT43, PRH2, APRG1,
PLOD1, LINC00421, TMEM94, GRM4, CANT1, TM9SF4, SSTR3, AQP1, ARSG, AATF, PIGV, VANGL1, BRPF3, XRCC6P5, WDR91, NT5DC1, GPX3, POLR2L, DYRK3, FLG, CHCHD4, LYPD2, FAM90A12, TUBA3C, PNKD,
BABAM2, BEX1, QDPR, PRDM6, FEM1A, TIMM23, PHKA1, CFAP251, CHMP6, SPATA2, EVX1, DBX1, RAB5IF, TRIML2, ASB7, EIF1AD, TRIB1, ELMO2, NISCH, BRPF1, RHOF, KLHDC9, HMGCL, C4BPA, KAT5,
TAF12, MCM4, POTEF, TIMM13, PPIE, SLC7A6, COG1, UGT3A1, DUSP18, EMC4, STGC3, ZSWIM7, RRP1, ATP1B3, TMEM222, GPR119, RAD51B, EPOR, MAP3K4, LINC00339, APBA2, ZNF101, TUBA8
